Gene set: HP_ABNORMAL_DARK_ADAPTED_BRIGHT_FLASH_ELECTRORETINOGRAM
Species: Homo sapiens
Database: MSigDB 2026.2.Hs, Human Phenotype Ontology
Description: Abnormal dark-adapted bright flash electroretinogram
Exact source: HP:0030470

Members (10):
CACNA2D4, GRK1, LRIT3, CFAP418, SAG, RS1, CACNA1F, RLBP1, CABP4, ABCA4
